# response to low humidity

Organism: Drosophila melanogaster
Source: Gene Ontology annotations
Aspect: biological process
Evidence codes: IMP mutant phenotype

Any process that results in a change in state or activity of a cell or an organism (in terms of movement, secretion, enzyme production, gene expression, etc.) as a result of low humidity stimulus, reduced moisture in the atmosphere.

Genes annotated directly (1):
- Obp59a (Odorant-binding protein 59a): involved in, IMP PMID:30230472

Identifier: GO:0090547
Parent terms: is a response to humidity
